Relations of Homo sapiens SPINT1 in MSigDB transcription factor motif sets, through Pathway Commons

SPINT1 has its expression controlled by HNF4A; LMO2; MAZ.